# multiple congenital anomalies-hypotonia-seizures syndrome 4

Organism: Rattus norvegicus
Source: Rat Genome Database disease ontology annotations
Evidence codes: ISO sequence orthology

A multiple congenital anomalies-hypotonia-seizures syndrome characterized by onset in the first months of life of refractory seizures and severe global developmental delay that has material basis in homozygous or compound heterozygous mutation in the PIGQ gene on chromosome 16p13.3.

Genes annotated directly (1):
- Pigq (phosphatidylinositol glycan anchor biosynthesis, class Q): ISO from OMIM; ISO from ClinVar PMID:16199547

Identifier: DOID:0112213
Synonyms: DEE77; developmental and epileptic encephalopathy 77; early infantile epileptic encephalopathy 77; EIEE77; glycosylphosphatidylinositol biosynthesis defect 19; GPIBD19
Parent terms: is a early infantile epileptic encephalopathy; is a autosomal recessive disease; is a multiple congenital anomalies-hypotonia-seizures syndrome; is a developmental and epileptic encephalopathy; is a Glycosylphosphatidylinositol Deficiency
